PMC4090166-pone.0102079.s006.docx-0-SAFB2 SAFB2
Homo sapiens, Enrichr library Rummagene transcription factors

Study: PMC4090166
Set type: gene sets mined from supplementary tables of open-access papers
Resource: https://rummagene.com/

Genes (38):
TPTE2, LCE1C, CELSR1, SCAF4, SLC35A2, LCE1E, CCDC125, RGS14, SKA3, ZNF839, STK36, SNX30, COL7A1, ARPIN, THAP4, VPS35L, RAB5C, MYO5A, ZFHX3, MINDY2, IQSEC2, LCE1B, MMP27, ALS2CL, RALGAPB,
DCX, VPS37A, NBEA, XPO1, COL4A4, CDC25B, UNC5CL, TPTE, STPG2, IFT172, RYR2, TTN, CAMK4
